GO term: positive regulation of tumor necrosis factor-mediated signaling pathway
Species: Mus musculus
Database: Gene Ontology annotations
Description: Any process that activates or increases the frequency, rate or extent of tumor necrosis factor-mediated signaling pathway.
Identifier: GO:1903265
Synonyms: positive regulation of tumor necrosis factor-mediated signalling pathway; up regulation of tumor necrosis factor-mediated signaling pathway; up regulation of tumor necrosis factor-mediated signalling pathway; up-regulation of tumor necrosis factor-mediated signaling pathway; up-regulation of tumor necrosis factor-mediated signalling pathway; upregulation of tumor necrosis factor-mediated signaling pathway
Parent terms: is a positive regulation of cytokine-mediated signaling pathway; is a regulation of tumor necrosis factor-mediated signaling pathway
Regulates: positively regulates tumor necrosis factor-mediated signaling pathway
Aspect: biological process
Evidence codes: IBA biological aspect of ancestor; IDA direct assay; IEA electronic annotation; IMP mutant phenotype; ISO sequence orthology

Genes annotated directly (7):
- Trim32 (tripartite motif-containing 32): acts upstream of or within, IMP (occurs in keratinocyte) PMID:20054338 | involved in, IBA
- Traf2 (TNF receptor-associated factor 2): involved in, IDA PMID:11374864
- Nrdc (nardilysin convertase): acts upstream of, ISO
- Laptm5 (lysosomal-associated protein transmembrane 5): involved in, IMP (happens during toll-like receptor 4 signaling pathway; occurs in macrophage) PMID:22733818
- Cpne1 (copine I): involved in, IBA; ISO
- Mmp8 (matrix metallopeptidase 8): involved in, IMP (occurs in microglial cell; part of positive regulation of neuroinflammatory response) PMID:25049354
- Ripk1 (receptor (TNFRSF)-interacting serine-threonine kinase 1): involved in, IDA PMID:30439713

Genes annotated directly: involved in, ISO (4):
Casp1, Hspa1b, Hspa1a, Cdk5r1

Genes annotated directly: involved in, IEA; ISO (4):
Adam10, Adam17, Prkn, Ube2k
